abnormal middle ear morphology
Mus musculus, Mouse Genome Informatics, Mammalian Phenotype annotations of single-gene genotypes

any structural anomaly of any components of the tympanic cavity or its ossicles

Identifier: MP:0000049
Parent terms: is a abnormal ear morphology
Child terms with annotated genes: abnormal tympanic ring morphology (34); abnormal auditory tube morphology (9); abnormal oval window morphology (5); abnormal round window morphology (6); abnormal stapedial artery morphology (20); abnormal middle ear ossicle morphology (59); abnormal tympanic membrane morphology (13); abnormal middle ear development (2); abnormal middle ear epithelium morphology (5); abnormal tympanic cavity morphology (16); middle ear polyps (5); abnormal tubotympanic recess morphology (2)

Genes whose perturbation gives this phenotype (26):
- Hoxa1 (homeobox A1): Hoxa1<tm1Mrc>/Hoxa1<tm1Mrc> PMID:1346922
- Edn1 (endothelin 1): Edn1<tm1Utj>/Edn1<tm1Utj> PMID:8152482
- Lmna (lamin A): Lmna<Dhe>/Lmna<+> PMID:22819531
- Pax8 (paired box 8): Pax8<tm1Pgr>/Pax8<tm1Pgr> PMID:14981357
- Tshz1 (teashirt zinc finger family member 1): Tshz1<tm1Core>/Tshz1<tm1Core> PMID:17586487
- Tnfrsf11b (tumor necrosis factor receptor superfamily, member 11b (osteoprotegerin)): Tnfrsf11b<tm1Khs>/Tnfrsf11b<tm1Khs> PMID:16564235; Tnfrsf11b<tm1Khs>/Tnfrsf11b<tm1Khs> PMID:16467704
- E2f4 (E2F transcription factor 4): E2f4<tm1Lees>/E2f4<tm1Lees> PMID:10983976
- Fgfr1 (fibroblast growth factor receptor 1): Fgfr1<Hspy>/Fgfr1<+> PMID:15630379
- Dlx5 (distal-less homeobox 5): Dlx5<tm1Jlr>/Dlx5<tm1Jlr> PMID:10433912
- Muc5b (mucin 5, subtype B, tracheobronchial): Muc5b<tm1.2Evns>/Muc5b<tm1.2Evns> PMID:24317696
- Rpl38 (ribosomal protein L38): Rpl38<Ts>/Rpl38<+> PMID:21062742
- Gsc (goosecoid homeobox): Gsc<tm1Bhr>/Gsc<tm1Bhr> PMID:7555726
- Prkra (protein kinase, interferon inducible double stranded RNA dependent activator): Prkra<tm1Gcs>/Prkra<tm1Gcs> PMID:16571658
- Foxi3 (forkhead box I3): Foxi3<tm1.2Akg>/Foxi3<tm1.2Akg> PMID:24650709
- Morc2a (microrchidia 2A): Morc2a<em1(IMPC)Wtsi>/Morc2a<em1(IMPC)Wtsi>
- Naglu (alpha-N-acetylglucosaminidase (Sanfilippo disease IIIB)): Naglu<tm1Efn>/Naglu<tm1Efn> PMID:17712420
- Tgif1 (TGFB-induced factor homeobox 1): Tgif1<tm1.1Caw>/Tgif1<+> PMID:23459932; Tgif1<tm1.1Caw>/Tgif1<tm1.1Caw> PMID:23459932
- Sh3pxd2b (SH3 and PX domains 2B): Sh3pxd2b<nee>/Sh3pxd2b<nee> PMID:19669234
- Sall4 (spalt like transcription factor 4): Sall4<tm1Brd>/Sall4<+> PMID:17216607
- Tbx1 (T-box 1): Tbx1<tm1Pa>/Tbx1<tm1Pa> PMID:15652707; Tbx1<tm1Bem>/Tbx1<tm1Bem> PMID:15190012; Tbx1<tm1Bem>/Tbx1<+> PMID:15190012; 1 more
- Chrd (chordin): Chrd<tm1Emdr>/Chrd<tm1Emdr> PMID:12810603
- Six1 (sine oculis-related homeobox 1): Six1<tm1Mair>/Six1<+> PMID:12874121; Six1<tm1Kwk>/Six1<tm1Kwk> PMID:14695375
- Nog (noggin): Nog<tm1Amc>/Nog<+> PMID:18096605
- Enpp1 (ectonucleotide pyrophosphatase/phosphodiesterase 1): Enpp1<asj>/Enpp1<asj> PMID:27959908
- Nkx3-2 (NK3 homeobox 2): Nkx3-2<tm1Bobh>/Nkx3-2<+> PMID:14973294
- Scube3 (signal peptide, CUB domain, EGF-like 3): Scube3<m1Mhda>/Scube3<m1Mhda> PMID:27815347

Further genes annotated to more specific terms (70):
Actn4, Adamts3, Adcy9, Ank, Bmp7, Bmper, Brd2, Chd7, Crsl, Dlx1, Dlx2, Dlx6, Dusp6, Ece1, Ednra, Efnb1, Eh, Emx2, Eya1, Eya4, Far, Fbln1, Fbxo11, Fgf9, Fgfr3,
Foxc2, Gas1, Gas2l2, Gata3, Gbx2, Gdf6, Gja1, Gli2, H13, Hapln1, Hmx1, Hoxa2, Hspg2, Ids, Ift140, Isl1, Kl, Lpy, Mecom, Msx1, Nabp2, Nisch, Nsun2, Nxn, Osr2,
Otx2, Pax9, Pbx1, Pgap1, Pitx1, Polb, Pou3f3, Pou3f4, Prrx1, Psph, Rara, Ror2, Rspo2, Sh3pxd2a, Smg9, Tcof1, Tfap2a, Traf6, Tulp4, Wdr19
